Organism: Homo sapiens
Source: DIANA-TarBase v9

Targets supported by Chimeric fragments (1):
NUP37

Targets supported by HITS-CLIP (1772):
A2M, A4GALT, ABCB10, ABCB7, ABCC5, ABCD3, ABCG2, ABHD13, ABI2, ABI3BP, ABR, AC005726.1, ACAT1, ACOT8, ACOT9, ACP1, ACSL6, ACTL6B, ACTR3, ACVR2A, ADAM10, ADAM17, ADAM23, ADAMTS9, ADCY5,
ADD1, ADGRF5, ADGRV1, ADH5, AFAP1, AFTPH, AGFG1, AGL, AGO3, AGPAT1, AGPS, AHCYL1, AHDC1, AJAP1, AK9, AKAP1, AKAP10, AKAP9, ALAS1, ALDH1B1, ALDH5A1, ALKBH8, AMD1, AMER1, ANK2,
ANK3, ANKH, ANKHD1, ANKIB1, ANKRD12, ANKRD17, ANKRD26, ANKRD29, ANP32E, ANXA5, ANXA6, AOX1, AP1G2, AP2A1, AP2A2, AP3S2, AP5Z1, APEH, APOD, APOLD1, APPL1, AQP4, ARB2A, ARF1, ARFGEF1,
ARFGEF2, ARFGEF3, ARHGAP11A, ARHGAP29, ARHGAP35, ARHGEF12, ARID1B, ARID2, ARID4A, ARID5B, ARIH1, ARL16, ARL4C, ARL6, ARL6IP6, ARLN, ARMC1, ARMC8, ARMCX5, ARNT2, ARPC5, ARPP19, ARRDC1, ASAP1, ASB7,
ASH1L, ASH2L, ASMTL, ASPH, ASPHD1, ASXL1, ATAD1, ATAD2, ATF6, ATF6B, ATF7-NPFF, ATG2B, ATG9A, ATL2, ATL3, ATP13A1, ATP13A2, ATP2B4, ATP6V0A1, ATP6V0C, ATP6V1B2, ATP8A1, ATP8B1, ATR, ATRAID,
ATXN1L, ATXN2, ATXN7L2, AUTS2, B3GALNT2, B3GALT5, B3GALT9, B3GAT1, B3GNT2, B4GALT2, BABAM2, BACH2, BAG4, BAZ1B, BBX, BCAN, BCAP31, BCAS1, BCAT2, BCL2L1, BCL2L2-PABPN1, BCL6, BCL7A, BCL7B, BCL9L,
BCLAF1, BCOR, BDNF, BDP1, BFAR, BHLHE40, BHLHE41, BICD2, BICRAL, BLM, BLOC1S2, BLTP1, BMP2K, BMP7, BMPR2, BNIP3L, BPTF, BRAF, BRD7, BRIX1, BRSK2, BRWD1, BSN, BTAF1, BTBD10,
BTBD3, BTF3L4, BUB3, C11orf87, C2CD3, C3orf70, C4orf50, C5orf15, C5orf22, C5orf24, C8orf44-SGK3, CAB39, CACNA2D1, CACNB4, CACNG2, CACTIN, CADM2, CADPS2, CAMK4, CAMTA1, CAMTA2, CAP1, CAPN5, CAPN7, CAPZA1,
CAPZA2, CASK, CASQ1, CBR1, CBX3, CC2D2A, CCAR1, CCDC138, CCDC169-SOHLH2, CCDC88A, CCDC92, CCNA2, CCNB2, CCND1, CCNI, CCNK, CCNL2, CCT3, CCT4, CCT5, CD164, CD24, CDC123, CDC23, CDC27,
CDC40, CDC42BPA, CDCA4, CDCP1, CDH11, CDH13, CDH2, CDK17, CDK19, CDK8, CDKL2, CDKN2AIP, CDS1, CDYL, CECR2, CELF2, CEMIP, CENPF, CENPL, CENPX, CEP135, CEP170, CEP192, CEP250, CEP350,
CEP76, CETN2, CFL2, CHD4, CHD5, CHD6, CHD7, CHD8, CHD9, CHMP2B, CHSY1, CHTF18, CHUK, CILK1, CIPC, CISD1, CITED2, CIZ1, CKAP5, CKB, CLASP2, CLGN, CLK3, CLTB, CMC1,
CMIP, CMTM6, CMYA5, CNIH1, CNKSR3, CNNM1, CNOT1, CNOT11, CNOT6, CNTFR, CNTN1, CNTN3, CNTN4, CNTNAP1, CNTNAP2, COG3, COG5, COG6, COL1A1, COL1A2, COL3A1, COL6A2, COL6A3, COPB1, COPS2,
CORO1C, CPA2, CPD, CPEB3, CPLX2, CPNE7, CPPED1, CPSF7, CPT1A, CPT1B, CRACD, CRBN, CREB1, CREB3L1, CREBL2, CREBRF, CRIM1, CRIPT, CRTAC1, CRTC2, CRY2, CRYAB, CRYZ, CS, CSE1L,
CSMD1, CSNK1G1, CSNK1G3, CSRNP2, CSTF3, CTAGE9, CTBP2, CTDP1, CTNNA2, CTNNA3, CTR9, CTSA, CTSD, CTTN, CTTNBP2, CUL4B, CUL5, CXCL12, CYP1A1, CYP2J2, CYRIA, CYTH3, DAAM2, DACH1, DAD1,
DAPK1, DBF4, DCAF5, DCHS2, DCLK1, DCP1A, DCUN1D1, DCX, DDB1, DDI2, DDR1, DDX1, DDX10, DDX18, DDX3X, DDX46, DDX47, DEDD2, DEGS1, DELE1, DENND4B, DENND5B, DENR, DEPDC1B, DERPC,
DGKD, DGKG, DGKH, DHTKD1, DHX30, DHX40, DHX8, DIABLO, DIP2B, DLC1, DLG5, DLGAP2, DLK2, DMD, DMWD, DMXL1, DMXL2, DNAJA1, DNAJA2, DNAJB9, DNAJC10, DNAJC13, DNLZ, DNM1L, DNTTIP2,
DOCK4, DOCK7, DOCK8, DOCK9, DOP1A, DPAGT1, DPP3, DPP9, DPY19L1, DPY19L4, DPYSL2, DROSHA, DSN1, DST, DTNA, DUOX2, DUS4L-BCAP29, DYNC1LI2, DYNC2I2, DYRK2, DYSF, E2F4, E2F8, ECD, ECM1,
ECPAS, EDC3, EDIL3, EED, EFNA5, EFNB2, EGLN1, EGR1, EGR3, EHD2, EHF, EHMT2, EI24, EIF2S3, EIF3F, EIF3J, EIF3L, EIF4A1, EIF4G1, EIF4G2, EIF5A2, EIF5B, ELAPOR1, ELK3, ELP1,
ELP2, EME2, EMP1, ENAH, ENPP1, ENSG00000198211, ENSG00000250644, ENSG00000256861, ENSG00000258653, ENSG00000259529, ENSG00000260272, ENSG00000260342, ENSG00000260914, ENSG00000264187, ENSG00000266086, ENSG00000268173, ENSG00000268643, ENSG00000269179, ENSG00000271949, ENSG00000273088, ENSG00000282034, ENSG00000283201, ENSG00000283761, ENSG00000283782, ENSG00000284820,
ENSG00000285238, ENSG00000285505, ENSG00000285542, ENSG00000286001, ENSG00000287856, ENSG00000288520, ENSG00000288564, ENSG00000288698, ENSG00000288710, ENSG00000289027, ENSG00000289503, ENSG00000289517, ENSG00000289701, ENSG00000290149, ENSG00000290315, ENSG00000291313, ENY2, EP400, EPB41, EPB41L1, EPB41L4A, EPDR1, EPHA4, EPHA5, EPHX1,
EPN1, EPN2, EPRS1, EPS15, ERAP1, ERBB3, ERBIN, ERG, ERGIC2, ERMP1, ERN1, ESCO1, ESYT2, ETS1, ETV5, EVI5, EVL, EXD2, EXOC4, EXOC5, EXOC8, EXT1, FADS2, FAM117B, FAM131B,
FAM13B, FAM168A, FAM171A1, FAM185A, FAM193A, FAM199X, FAM3C, FAM8A1, FANCI, FANCM, FARS2, FARSB, FAXC, FBN1, FBP1, FBXL4, FBXO25, FBXO5, FBXW5, FDFT1, FER, FGD4, FGF2, FGFR4, FHL2,
FIG4, FLCN, FLI1, FMC1-LUC7L2, FMN1, FMNL2, FN1, FNBP1, FNBP1L, FNBP4, FNDC3A, FNDC3B, FNIP2, FOXF2, FOXO1, FOXP1, FOXP2, FRAS1, FRK, FRRS1, FSD1L, FSTL1, FTSJ3, FUS, FUT9,
FYN, FYTTD1, FZD2, FZD3, FZD4, FZD8, GAB1, GAB2, GABPB1, GABPB2, GABRA1, GABRA2, GABRA4, GABRB2, GABRB3, GABRG2, GALC, GALNT10, GALNT15, GALNT7, GAS2L1, GATAD2B, GBA1, GC, GDI2,
GFM1, GFPT2, GFRA1, GGA2, GGNBP2, GHITM, GINM1, GINS2, GIT2, GJA1, GJD2, GLE1, GLI3, GLMN, GLMP, GLO1, GLUD1, GMFB, GMPPA, GNA11, GNA12, GNA13, GNAQ, GNPTAB, GOLM1,
GOPC, GORASP2, GOSR1, GPATCH1, GPATCH8, GPD1, GPHN, GPR137C, GPR19, GPRASP2, GPRC5B, GPSM2, GRAMD1A, GRAMD2B, GREB1, GRK2, GRSF1, GSN, GSPT1, GSPT2, GSTP1, GTF2A1, GTF2H5, GTF2I, GTF3C3,
GTF3C4, GUCY1A2, GUK1, GULP1, GYG1, H2AC20, H2AC21, H2AZ2, H3-3A, HACD2, HACD3, HAS2, HAUS6, HBP1, HCFC2, HDAC4, HDLBP, HEATR1, HEATR5B, HEATR6, HECA, HECTD4, HECW1, HELZ, HELZ2,
HERC1, HERC3, HERC4, HGSNAT, HHIP, HIBADH, HID1, HIF1A, HIP1R, HIPK3, HIVEP1, HIVEP3, HMCN1, HMGB3, HNRNPA3, HNRNPC, HNRNPDL, HNRNPH3, HNRNPR, HNRNPUL2, HOMEZ, HOOK3, HOXA13, HP1BP3, HPCA,
HPS3, HS2ST1, HS3ST1, HS6ST2, HSPA13, HSPA1A, HTR2A, HTT, HYCC2, IARS1, ICE1, ICMT, IER3IP1, IFNAR1, IFT172, IFT57, IGDCC4, IGF2BP3, IGFBP4, IGFBP5, IGHMBP2, IL13RA1, ILF2, IMMP1L, IMPA1,
INO80E, INPP4B, INPP5D, INPP5F, INPPL1, INSIG1, INSR, INTS14, INTS6L, INTU, INVS, IP6K2, IPO11, IPO5, IQGAP1, IQGAP3, IQSEC1, IQSEC2, IRS2, IRX3, ITCH, ITGB1BP1, ITPR2, ITSN1, ITSN2,
JMJD4, JUND, KANSL3, KAT6B, KBTBD2, KCNC2, KCNJ4, KCNN2, KCNQ5, KCTD12, KCTD15, KDELR1, KDM2A, KDM2B, KDM3A, KDM3B, KDSR, KHDC4, KIAA0232, KIF11, KIF13A, KIF14, KIF18A, KIF1B, KIF20B,
KIF23, KIF5C, KIFC1, KLF3, KLF5, KLF6, KLF7, KLHDC2, KLHDC4, KLHL2, KLHL24, KLHL26, KLHL9, KMT2B, KMT5A, KPNA5, KPNA6, KRT10, KRTCAP2, KTN1, LAMB1, LAMP2, LANCL1, LAP3, LAPTM4B,
LARP4, LCLAT1, LEPROT, LFNG, LIN7A, LIN7C, LLGL2, LMBRD1, LMNA, LMO7, LNPK, LNX1, LOC122539214, LOC128125816, LONP2, LONRF1, LONRF2, LONRF3, LPAR1, LPP, LRCH3, LRP1, LRP5, LRRC4, LRRC41,
LRRC58, LRRFIP2, LRRN2, LSM11, LSM14A, LSM14B, LTA4H, LTN1, LUC7L3, MADD, MAFG, MAGED1, MAGI1, MAGI2, MAIP1, MALT1, MAN2A1, MAN2A2, MAN2B2, MAP2, MAP2K6, MAP3K1, MAP3K2, MAP9, MAPDA,
MAPK1IP1L, MAPK6, MAPK7, MAPK8, MAPK9, MAPT, MARCHF5, MARCKS, MARCKSL1, MARF1, MATN2, MATN3, MATR3, MBNL2, MBTPS1, MCM2, MCM6, MDH2, MDN1, ME1, MECOM, MED12L, MED14, MED16, MED18,
MED22, MED24, MED26, MED28, MEF2C, MEGF9, MEIS1, METTL9, MFN1, MFSD2A, MFSD6, MGAT4A, MGST3, MIGA1, MINDY3, MKNK2, MLDHR, MME, MNAT1, MOGS, MON2, MORF4L2, MPDZ, MRPL2, MRPS15,
MRPS18B, MRPS2, MRRF, MRTFB, MSANTD7, MSH2, MSI2, MSL1, MT-ATP6, MT-ND1, MTA1, MTA2, MTDH, MTHFD1, MTMR10, MTO1, MXD4, MYB, MYL12A, MYL2, MYO1B, MYO5C, MYO9B, MYOF, MYOM1,
MYRIP, MYT1, N4BP2, NAA15, NAA25, NAA35, NAA50, NABP1, NADK2, NAE1, NAGS, NAP1L1, NAPEPLD, NBAS, NBEA, NBR1, NCAM1, NCBP3, NCK2, NCOA2, NCOA6, NCOR1, NCS1, NDUFA6, NDUFS1,
NECAB1, NECAB3, NEDD4, NEGR1, NEK7, NELFCD, NELFE, NELL2, NEXMIF, NF1, NFATC2, NFATC3, NFIX, NFYA, NFYB, NHSL1, NIFK, NIPA1, NIPA2, NIPSNAP3A, NIPSNAP3B, NKAP, NKAPD1, NLK, NMT1,
NNT, NOCT, NONO, NOTCH2, NOVA1, NPAS2, NPAT, NPM1, NPTX1, NQO2, NR1D2, NRAP, NRAS, NRBP1, NRDC, NRGN, NRN1L, NSF, NSMCE3, NT5E, NTRK3, NUAK1, NUBPL, NUDCD2, NUDCD3,
NUDT4B, NUMB, NUP133, NUP155, NUP160, NUP214, NUP35, NUP54, NUP62, NXF1, NXT2, OAZ1, ODC1, OGFRL1, OLFM1, OLFM3, OLR1, OPA1, OPCML, OSBPL11, OSBPL3, OSBPL8, OSCP1, OSGIN2, OXCT1,
OXR1, P3H4, PABPN1, PACC1, PACRGL, PAK3, PALLD, PAM, PAN3, PANK3, PANX1, PAXIP1, PBRM1, PC, PCDH17, PCDH7, PCDHAC2, PCDHGC4, PCF11, PCGF3, PCGF5, PCLO, PCNP, PDCD10, PDCD11,
PDCD4, PDCD5, PDCD6IP, PDE4D, PDE7A, PDGFRB, PDIK1L, PDK2, PDPK1, PDS5A, PDSS2, PEG10, PEG3, PER1, PEX5L, PFN1, PGAP1, PGAP4, PGBD2, PGGT1B, PGK1, PGM2L1, PHACTR4, PHAF1, PHC3,
PHF14, PHF2, PHF20, PHF20L1, PHF21B, PHF3, PHF8, PHLDB2, PHLPP1, PHTF2, PI15, PI4KA, PIEZO2, PIGM, PIGV, PIGW, PIGX, PIGY, PIK3C3, PIK3CB, PIKFYVE, PIP4K2A, PIP4K2B, PITPNB, PITX1,
PJA2, PKD1, PKD2, PLAAT3, PLCG1, PLCL1, PLD6, PLEKHF2, PLRG1, PLS1, PLS3, PNISR, PNN, PNPLA4, PNPT1, POGLUT3, POGZ, POLD2, POLDIP3, POLE2, POMK, PPFIA1, PPFIA2, PPIH, PPIL1,
PPIP5K2, PPM1A, PPM1D, PPM1E, PPM1L, PPP1CB, PPP1R12B, PPP1R3D, PPP1R9A, PPP1R9B, PPP2R5C, PPP2R5D, PPP2R5E, PPP3CA, PPP3CB, PPP3CC, PPP4R1, PPP4R2, PPP4R3A, PPP4R3B, PRC1, PRDM16, PRDX4, PREP, PREX1,
PRKAA1, PRKAG1, PRKAR2A, PRKCI, PRKN, PRLR, PROK2, PROSER1, PRP4K, PRR14L, PRRC1, PRRC2B, PRTG, PSD3, PSIP1, PSMA4, PSMB1, PSMB4, PSMB7, PSMD1, PSMD13, PSME3IP1, PSME4, PTCH1, PTEN,
PTGFRN, PTGR2, PTK2, PTOV1, PTPDC1, PTPN11, PTPN14, PTPN18, PTPRD, PTPRF, PTPRG, PTPRJ, PTPRK, PTPRN2, PTPRQ, PTTG1IP, PURA, PUS7, PWWP2A, PYCR2, PYGB, PYURF, QDPR, QNG1, QRICH1,
R3HDM1, RAB10, RAB11FIP2, RAB2B, RAB31, RAB3GAP2, RAB9B, RABAC1, RABGAP1, RABL6, RAC1, RAD21, RAD50, RAF1, RAI14, RALBP1, RALGAPB, RALGPS1, RALGPS2, RANBP9, RAP2C, RAPGEF4, RAPH1, RARG, RASA1,
RASGRF2, RASSF4, RBBP5, RBL1, RBM12B, RBM15B, RBM23, RBM27, RBM27-POU4F3, RBM33, RBMS1, RC3H1, RCAN1, RCAN2, RCOR3, REG1A, REL, RELCH, RELN, RFC2, RFWD3, RFX7, RGS5, RHBDD1, RHBDF1,
RHBDF2, RHOB, RHOBTB3, RHOD, RIC8B, RIOK2, RIOK3, RIOX1, RMND5A, RNASEH2B, RNF115, RNF145, RNF20, RNF31, RNF34, RNF44, ROBO1, ROBO2, ROCK1, ROR1, RORB, RPA1, RPA3, RPAP3, RPGRIP1L,
RPL35, RPL5, RPL6, RPS15, RPS15A, RPS18, RPS6KA3, RPS8, RPUSD3, RREB1, RRM1, RRM2B, RSBN1, RSKR, RSL1D1, RSRC1, RSRC2, RTCB, RTL8B, RWDD3, RYBP, RYR2, RYR3, S100PBP, SACK1B,
SALL3, SAMD12, SAMD4A, SAMD4B, SAMD8, SANBR, SARAF, SASH1, SCAMP2, SCD, SCD5, SCML2, SCN2B, SCN3B, SCN8A, SCO1, SCYL1, SDAD1, SDC1, SDC4, SDHA, SEC11A, SEC11C, SEC16A, SEC23B,
SEC23IP, SEC24A, SEC24D, SEC31A, SEC31B, SEC63, SEH1L, SEL1L, SEMA3B, SEMA3C, SEMA5A, SENP3-EIF4A1, SENP6, SERBP1, SERF2, SERPINB9, SERPINE2, SERPINI1, SESN3, SESTD1, SETBP1, SETD2, SETX, SF3B1, SF3B2,
SFMBT2, SFT2D2, SFXN2, SGK1, SGK3, SGO2, SGSH, SGTB, SH3D19, SH3GL2, SH3PXD2A, SHANK2, SHKBP1, SHLD2, SHOC2, SIK3, SIKE1, SIMC1, SINHCAF, SIRT1, SKA2, SLAIN2, SLC10A3, SLC10A7, SLC12A5,
SLC15A4, SLC16A9, SLC1A1, SLC22A23, SLC24A2, SLC25A17, SLC25A25, SLC25A40, SLC26A2, SLC27A4, SLC2A13, SLC2A3, SLC35A3, SLC35A4, SLC35A5, SLC35F5, SLC37A1, SLC38A12, SLC39A10, SLC43A3, SLC4A4, SLC4A7, SLC5A3, SLC6A17, SLC6A7,
SLC71A1, SLC7A2, SLC9A6, SLC9A7, SLF2, SLIT1, SLITRK1, SLITRK2, SLK, SLMAP, SMAD2, SMAD4, SMARCAD1, SMARCB1, SMARCC1, SMARCC2, SMARCD1, SMARCD2, SMC3, SMCR8, SMG1, SMIM14, SNIP1, SNRPD1, SNRPE,
SNURF, SNX4, SOAT1, SOHLH2, SORL1, SORT1, SOS2, SOWAHC, SOX9, SP140L, SPAG5, SPAG9, SPARC, SPART, SPATS2L, SPECC1, SPIN4, SPON1, SPOP, SPRED1, SPRED2, SPTBN1, SPTBN2, SPTLC2, SRF,
SRGAP1, SRPRA, SRSF10, SRSF7, SS18, SSR3, ST3GAL5, ST8SIA2, STAM, STARD3NL, STAT3, STC1, STIM1, STIM2, STIP1, STK3, STK32C, STK36, STK38, STRAP, STRBP, STRN, STRN3, STRN4, STT3B,
STX17, STXBP5, STYXL2, SUPT6H, SUV39H2, SYN1, SYNE1, SYNGAP1, SYNM, SYNPR, SYNRG, SYT1, SYT11, SYT14, SYT16, SYT17, SYTL5, SZT2, TACC1, TADA2A, TAF10, TAF4, TANC1, TAOK3, TARDBP,
TARS2, TASP1, TBC1D12, TBC1D13, TBC1D23, TBC1D2B, TBC1D9, TBCB, TBCC, TBCCD1, TBL1X, TBL1XR1, TBL3, TBP, TBPL1, TCEA1, TCF7L1, TCP1, TDRKH, TEAD1, TEAD4, TENT4B, TET2, TEX10, TEX2,
TFAM, TFAP2C, TFIP11, TGFBR1, TGIF1, THBS1, THBS2, THSD4, TIAL1, TIAM1, TIFA, TIGAR, TIMM17B, TIMP2, TIMP3, TLCD4-RWDD3, TM7SF3, TM9SF2, TM9SF3, TM9SF4, TMCC1, TMCO1, TMED10, TMED4, TMEM108,
TMEM117, TMEM131, TMEM14A, TMEM164, TMEM222, TMEM245, TMEM263, TMEM35A, TMEM38A, TMEM38B, TMEM59, TMEM63A, TMEM63B, TMOD1, TMPPE, TMT1A, TMTC3, TMX3, TNFRSF11B, TNIK, TNKS, TNRC6B, TOGARAM1, TOMM34, TOMM70,
TOP2A, TOP2B, TOR3A, TP53BP1, TP53BP2, TPCN1, TPM4, TRAPPC10, TRAPPC8, TRIM23, TRIM35, TRIM37, TRIM71, TRIM8, TRIOBP, TRMT1L, TRNT1, TRPC5, TRPM4, TSC2, TSC22D1, TSC22D2, TSPOAP1, TSPYL2, TTBK2,
TTC17, TTC21B, TTC28, TTF1, TTLL7, TTN, TTPAL, TUBA1B, TXLNG, TXNDC17, TXNIP, TXNL4B, UBA2, UBA5, UBA6, UBAP2, UBAP2L, UBASH3B, UBE2B, UBE2E1, UBE2E2, UBE2G1, UBE2I, UBE2Q2, UBE2T,
UBE3A, UBE3B, UBE4A, UBE4B, UBLCP1, UBP1, UBQLN1, UBR1, UBR2, UBR3, UBXN2B, UCP2, UGP2, UHRF1, ULK1, UNK, UPF1, USH2A, USO1, USP1, USP13, USP14, USP24, USP33, USP37,
USP48, USP5, USP6NL, USP9X, UTP20, UTRN, UTY, VCPIP1, VDAC2, VIM, VPS13B, VPS13C, VPS13D, VPS26B, VPS35L, VPS41, VPS4A, VPS4B, VPS54, VPS72, VPS8, VSIG4, VSNL1, VSTM2A, VTA1,
VWF, WASF1, WASF2, WASF3, WASHC4, WDHD1, WDR3, WDR33, WDR45B, WDR47, WDR48, WEE1, WIZ, WTAP, WWC2, WWP1, WWP2, XIAP, XPO1, XPO5, XPO7, XPOT, XRN2, YAP1, YBX2,
YES1, YIPF4, YLPM1, YME1L1, ZBED1, ZBED4, ZBTB10, ZBTB14, ZBTB2, ZBTB24, ZBTB33, ZBTB41, ZBTB42, ZBTB5, ZC3H11B, ZC3H15, ZC3H18, ZC3H4, ZCCHC12, ZCWPW1, ZDHHC17, ZDHHC20, ZDHHC7, ZEB2, ZFAND3,
ZFHX2, ZFP37, ZFYVE9, ZHX1, ZHX3, ZMAT2, ZMIZ1, ZMYM2, ZMYM4, ZMYM6, ZNF10, ZNF106, ZNF148, ZNF280C, ZNF281, ZNF3, ZNF322, ZNF354A, ZNF385B, ZNF410, ZNF423, ZNF43, ZNF436, ZNF483, ZNF492,
ZNF507, ZNF510, ZNF512B, ZNF521, ZNF529, ZNF572, ZNF583, ZNF644, ZNF652, ZNF66, ZNF721, ZNF728, ZNF736, ZNF768, ZNFX1, ZNG1A, ZPR1, ZSCAN29, ZXDA, ZYG11B, ZYX, ZZZ3

Targets supported by HITS-CLIP, PAR-CLIP (504):
TNPO2 UBFD1 CDCA2 TRMT5 PTBP3 CALM3 IPO9 PSMD3 KANSL1 CALM2 KLHL11 HSP90AA1 YWHAE ACBD3 EFR3A ZNF100 NSL1 ATXN7L3 ARHGAP12 YOD1 HAPSTR1 SMG8 FBXW11 TFG KLHDC10
PRRC2C CLOCK KITLG ELK4 USP7 ZFP36L2 GYS1 CENPN FNIP1 WDFY3 HNRNPD CCND2 CXCR4 SIDT2 PRDM2 ARGLU1 FRMD4A ZNF740 BAHCC1 PREPL PURB SLC4A2 RNF19A TSG101 GSK3A
STARD7 ELF2 TIMM23 USP10 C1orf198 RRP12 NRCAM LSM4 FAM171B CPSF1 COPS8 ARHGAP5 IPO7 EIF5 KMT2A DENND4C HIP1 CD276 EIF3B SUPT16H RNF11 ZBTB34 PLK2 PTPRA JADE3
PPRC1 SMURF2 ARHGAP32 MYADM ZNF107 MTHFD2 TNPO3 FOXJ3 PHGDH VPS18 SIAH2 GBF1 TET3 HMGA2 INTS10 SAR1B ANKRD40 NANP CASZ1 HADHB USP34 LMO4 LIFR DR1 FLNA
SLC5A6 IVNS1ABP ASAP2 MFHAS1 CDK13 PCNX1 BAZ2A FBXO11 SCAI MTCL2 EIF4A3 KLF11 SUCO CFAP20 ZMPSTE24 PTBP1 FURIN LAMB3 DKK1 H4C2 RPRD1A CBFA2T2 PDIA6 NFIA CYFIP2
QKI EBAG9 ELOVL5 DSP NUP205 ZBED6 TRIT1 NUP43 TNR KIDINS220 UBE2Z ILK LAPTM4A PMEPA1 ATP2A2 HIC2 SRSF1 PSMD6 USP25 SYNCRIP NET1 SELENON DEDD CPEB4 CBX1
TAB2 ALDH6A1 PPP1R11 PLCXD1 SF1 PIAS1 NFAT5 SLC11A2 CHTF8 LATS2 FOXA1 BSG GEMIN4 NOP10 UBE2M ATRN COPA PLAGL2 CSDE1 CYRIB BIRC6 SLC19A2 RB1CC1 TCF4 MAT2A
PDLIM5 DNAJB1 NR2F2 ADD3 MARCHF6 ABL1 FBRS AGAP1 ABHD2 SPRY4 LCOR TLK1 SCAF11 RCHY1 SIPA1L1 PLXNA1 NLE1 FLNC ZNF367 MIER3 APP BRD4 MBNL1 SCAMP1 HYOU1
WAC FBXW2 SPINDOC ATXN1 BCORL1 IRS1 CLN6 EHD1 NUFIP2 CHD3 PALM2AKAP2 PRRC2A LRBA TAB3 SRCAP ZNF92 HSPH1 ARF6 ACIN1 YWHAB POU2F1 PIK3R2 ENO1 RNF139 SBNO1
GPBP1 OGDH YTHDF2 GSK3B NFE2L2 KCMF1 THRAP3 PRPF8 NCAPD2 KAT6A PTBP2 CLCN3 ABL2 SH3BP4 PHLPP2 HUWE1 ATP6V1E1 TSPYL1 CDK12 WNK1 UBN2 TP53INP1 SEC23A ZBTB44 SAP18
SET RBM15 RAB3GAP1 FSCN1 MACF1 MSL2 MAP3K4 SUZ12 SOX11 PDZD2 TRIP12 HNRNPA2B1 AASDHPPT SLC25A3 TANC2 FRYL ZSWIM8 YWHAG MAP4K4 GNAI1 DCBLD2 PPP1R12A CHEK1 RC3H2 CTDSPL2
CBX5 MANEA ZRANB1 BMS1 CAPRIN1 EDARADD SCP2 EEIG2 PABPC1 MFAP1 ZNF532 ARID1A STIL INTS4 RETSAT ATP5MC3 GK5 MSMO1 IGF2R PRKAG2 SLC7A1 HAT1 TJP1 B4GALT5 CAPZB
HIPK2 EPG5 RFX1 IDE RHOBTB2 AKAP11 AVL9 DCAF12 UBXN7 RLF ZFHX3 ATM TRIM33 VPS45 MPRIP PUM1 FOXP4 CLTC NUP188 NDEL1 DYNC1H1 MAP1B CEP170B FAT1 MED13L
ATF7 SON SNX13 BTBD7 XRCC5 STAT1 NPTN PRKDC FAM168B CHERP NDC1 DNAJA3 CHP1 GOLGB1 PERP TOP1 MSANTD4 PITHD1 MEF2A LARS1 MTMR4 EFHD2 TRIM28 RBM25 SPEN
NUP153 ARID3A ZMYND8 USP54 FBL PUM2 BAG6 ACTN1 GPCPD1 PDZD8 SRRM2 ZC3H14 TRIM36 CEMIP2 ETNK1 SLC38A2 SOX4 SETD5 TRAF6 KPNB1 MYCBP2 USP19 MBD5 QSER1 SNRNP27
SQLE NIPBL FRS2 TRRAP SUSD6 INO80D SENP5 TCERG1 GNB1 TMEM170A BLTP2 RRBP1 JPH1 ANP32A NUCKS1 HSPA14 CAMSAP2 ELF1 RAPGEF1 AGO2 ZFYVE26 ARHGAP1 TASOR CPSF6 UBR4
TAF2 PDS5B GUCD1 USP3 PKN2 SPTY2D1 PRICKLE2 MAPK10 ZNF724 MYH9 ZFHX4 AKIRIN1 CCT2 LARP4B MLEC KMT2C SRSF2 HSPA4 CLASP1 BTG2 ATRX PRKACA TCIRG1 HECTD1 DCP2
SPTAN1 MTF2 ASPM LUC7L2 MET CELF1 ABCC1 BTF3 PMAIP1 EIF2AK3 DLG1 MED13 UHMK1 KDM6B HSPG2 UBXN1 NSD1 PSMD11 SF3B3 UEVLD VIRMA AFDN TNFRSF21 DSG2 THOC2
CEP57 ZFAND5 UFL1 SHISA5 EIF3H ECE1 KMT2D CPNE1 SLC25A5 UQCRC2 HIPK1 ZDHHC5 UBTF ORC5 HK1 EML4 DUSP16 MARK1 TNPO1 RPS28 ANKHD1-EIF4EBP3 NRIP1 TCTN3 JAK1 RPS6
PGM1 CALR MRS2 UPRT TAOK1 CRTC3 BOP1 FBXO28 POC5 PAPOLA PEAK1 RSF1 IGF1R SKIL MED1 RPL10A SLC7A6 DHCR7 MAP4 MLLT1 ETF1 AP2B1 PTAR1 KHSRP ARK2N
ATP11A SERINC3 FAF2 PTPN4

Targets supported by PAR-CLIP (871):
AATF, ABCF1, ABHD12, ABHD17C, ABI1, ACACA, ACLY, ACOT7, ACTG1, ADAM15, ADAMTS10, ADAMTS4, ADAMTSL1, ADGRA2, ADIPOR1, ADIPOR2, ADNP2, ADSL, AEN, AFF4, AHCTF1, AIFM2, AKT3, AL590132.1, ALDH9A1,
ANAPC13, ANAPC16, ANKAR, ANKFY1, ANKRD46, ANKRD52, ANKS6, AP2M1, AP3M1, APBB1, AREL1, ARF3, ARL15, ARL5B, ARL6IP5, ARL8A, ARRB1, ASXL2, ATE1, ATF4, ATF7IP, ATG16L1, ATG3, ATOSA, ATP11B,
ATP13A3, ATP1A1, ATP1B1, ATP5F1A, ATP5IF1, ATP6V0D1, ATP6V1C1, ATP6V1H, ATXN2L, ATXN7-1, AZI2, B4GALT1, B4GALT3, BACC1, BAP1, BAZ1A, BAZ2B, BCAR3, BCL11A, BCL2L13, BCL3, BECN1, BICD1, BRD10, BZW1,
C11orf58, C18orf32, C1orf210, C1QTNF3, C2orf68, C6orf120, C6orf62, C9orf40, CAD, CAMSAP3, CAPN2, CAV1, CAVIN1, CBFB, CBL, CBLL1, CBX6, CCDC6, CCDC71L, CCDC93, CCL3, CCNE2, CCNT1, CCNT2, CCT8,
CD2AP, CD2BP2, CD44, CDC42BPG, CDC42EP3, CDC5L, CDC73, CDK4, CDK6, CDR2, CDV3, CEP44, CERS2, CERS6, CFL1, CHEK2, CHMP7, CHRFAM7A, CHRNA10, CIP2A, CISH, CIT, CKAP2, CLASRP, CLCN7,
CLDN15, CLDND1, CLEC2D, CLHC1, CLNS1A, CLSPN, CLSTN1, CLTA, CMPK1, CNDP2, CNN3, CNNM3, CNOT4, CNOT9, COL4A5, COPS4, COPS7B, COQ4, COQ8A, COX8A, COXFA4, CPA4, CRAMP1, CRAT, CRCP,
CREB3L2, CREB3L3, CREBBP, CRK, CRLF1, CSNK1A1, CSRNP1, CSTF1, CTCF, CTDSP2, CTNND1, CTSC, CUL4A, CUX1, CYB5B, CYLD, CYTH1, DAB2, DAXX, DAZAP2, DCAF1, DCAF10, DCHS1, DCTN4, DDIT4,
DDX17, DENND1B, DENND2B, DENND2D, DENND5A, DENND6A, DERL1, DERL2, DFFA, DHRS3, DHX16, DHX33, DIDO1, DKC1, DLX4, DMBX1, DNAAF5, DNAJB4, DNAJC11, DNAJC14, DNAJC22, DNM2, DNMT3B, DNPH1, DOP1B,
DPF2, DYNLL2, E2F3, E2F7, E4F1, EDC4, EDEM1, EEF1G, EEF2, EIF1B, EIF2B4, EIF3A, ELAVL1, ELK1, ELL2, ELOA, ELOVL1, EMP3, ENSG00000284292, EP300, ERCC4, EREG, ERG28, ERLEC1, ERO1A,
ESYT1, ETFDH, ETS2, ETV3, EWSR1, EXPH5, EXTL3, EZR, F3, FAM120A, FAM135A, FAM149A, FANCD2, FASTKD1, FASTKD4, FBXL18, FBXL6, FBXO43, FBXO46, FEM1A, FEM1B, FHIP1A, FHIP2A, FHL1, FIS1,
FNTB, FOSB, FOXI3, FOXK1, FOXK2, FOXN2, FOXO3, FUBP3, FXR1, FZD5, G2E3, G3BP1, GAREM1, GATAD1, GCH1, GCLC, GDI1, GGCX, GGH, GID4, GLIS2, GNAI2, GNS, GOLGA3, GOLGA4,
GOLGA7, GOT1, GOT2, GPAT4, GPD2, GPN2, GPR176, GPRC5A, GRIN2D, GSDME, GTF3C1, GTF3C2, GTSF1, H2AC4, H2AZ1, H3-5, HARS1, HAUS3, HDAC3, HECW2, HERC2, HHAT, HINT1, HMG20B, HMGB1,
HMGN5, HMX3, HNRNPA0, HNRNPF, HNRNPK, HOXA3, HOXB8, HOXC8, HSBP1, HSP90B1, HSPA1L, HSPA5, HSPD1, ICOS, IFIT2, INCENP, INHBA, INTS1, INTS7, IPMK, IRAK1, IREB2, ITGAV, ITGB4, ITPR3,
ITPRID2, IVD, JAG1, JAKMIP3, JCAD, JMJD1C, JMY, JOSD1, JPT2, JUN, KARS1, KAT7, KATNA1, KBTBD6, KCNN4, KCTD20, KDM4A, KDM6A, KIAA0040, KIAA0513, KIAA1671, KIF1C, KLF10, KLF12, KLHL28,
KMT2E, KPNA3, KXD1, LAD1, LAMA5, LARP1, LASP1, LCN2, LDB1, LDHB, LIMK1, LIN52, LIN54, LINS1, LLPH, LMBRD2, LMF2, LNPEP, LOC128125822, LPCAT3, LPCAT4, LPGAT1, LRCH4, LRFN4, LRIF1,
LRPPRC, LRR1, LSAMP, LXN, LYRM4, LZIC, MACO1, MAD2L1, MAML2, MAN2B1, MAP3K3, MAP3K5, MAP4K1, MAP4K2, MAPRE1, MARCHF1, MARVELD2, MAT2B, MAU2, MAZ, MBTD1, MCL1, MCM10, MCM3, MDFIC,
MEA1, MEAF6, MECP2, MED31, MED7, MED8, MEF2D, MEGF8, METAP1D, METAP2, MIDN, MITD1, MKI67, MKRN1, MLF2, MLLT10, MLX, MLXIP, MMP24OS, MORC3, MPP2, MPPE1, MRM1, MRPL11, MRPS23,
MRPS25, MSX1, MT-CYB, MTCH1, MTF1, MTMR6, MTPN, MTUS1, MUL1, MYC, MYH11, MYLIP, MYO18A, MYO1C, NAA20, NAB1, NAB2, NABP2, NACA, NACC2, NALF2, NANS, NAV3, NCLN, NCOA5,
NCOA7, NDFIP2, NDST1, NDUFAF4, NDUFS4, NEMF, NES, NEURL4, NF2, NFATC2IP, NFE2L1, NFIB, NFIC, NFKB2, NFKBIB, NISCH, NKIRAS2, NKRF, NMD3, NMU, NOL4L, NOMO2, NPM3, NR3C1, NRBF2,
NRM, NUAK2, NUBP2, NUCLEOLIN, NUDT3, NUDT4, NUMA1, NUP210, NUP42, NUP58, OAS3, OCIAD1, OGA, ORC1, OST4, OSTC, OTUD4, OTUD7B, OVOL1, P4HB, PA2G4, PANK4, PARD6B, PARP1, PBX1,
PCBP1, PCBP2, PCDH18, PCDHGA5, PCNX3, PDCL, PDE12, PDIA4, PDP1, PDP2, PDXK, PELO, PGM3, PHAX, PHC2, PHF6, PHIP, PHKA1, PHKB, PICALM, PIEZO1, PIGB, PIGT, PIK3C2A, PIP5K1A,
PLAG1, PLAU, PLD3, PLEC, PLEKHB2, PLIN2, PLK1, PLP2, PLXNB2, PMF1, PNP, PNPO, POFUT1, POLL, POLR2D, POLR3G, POP4, PPIB, PPIE, PPIF, PPIL3, PPL, PPP1R10, PPP1R14C, PPP1R15B,
PPP2R2A, PPTC7, PRDM1, PRPF6, PRXL2A, PRXL2B, PSMA1, PSME3, PTCD3, PTCH2, PTER, PTGS2, PTK7, PTPA, PTPRC, PXDN, RAB11A, RAB1A, RAB40C, RAB5B, RAB5IF, RAB7A, RAB8B, RACGAP1, RACK1,
RAN, RAP2B, RAPGEF2, RBBP6, RBBP8, RBFOX2, RBM26, RBM4, RBM7, RBPJ, RCC1L, RER1, RERE, RESF1, REXO2, RGL1, RGL2, RICTOR, RIF1, RIMOC1, RNF10, RNF123, RNF168, RNF38, RPF2,
RPL19, RPL8, RPN1, RPS11, RPS6KC1, RTL6, RTRAF, RUBCN, RUMY3, RUNX3, RUSC1, S100A2, SACK1D, SAE1, SAR1A, SATB2, SBF2, SCYL3, SEC24C, SEC61A1, SELENOI, SEMA4F, SEMA6B, SEPSECS, SEPTIN2,
SEPTIN6, SERINC1, SERINC5, SERTAD2, SERTAD4, SETD1A, SETDB1, SF3A2, SF3A3, SF3B4, SFPQ, SFSWAP, SH3BP5L, SH3RF1, SIAH1, SIGMAR1, SIN3A, SKI, SLC16A1, SLC16A10, SLC16A3, SLC17A5, SLC1A5, SLC23A2, SLC25A11,
SLC25A4, SLC27A1, SLC29A1, SLC2A1, SLC30A1, SLC30A7, SLC35D1, SLC35F2, SLC39A1, SLC39A6, SLC39A7, SLC39A9, SLC44A1, SLC44A2, SLC4A11, SLC75A1, SLC7A5, SMAD5, SMARCA5, SMC1A, SMC6, SMIM7, SMTN, SNAP23, SND1,
SNPH, SNRPB, SNTB2, SNU13, SNX10, SNX19, SOCS7, SOD2, SOS1, SP1, SP100, SP3, SPINT2, SPOPL, SPPL3, SPRING1, SPRY2, SPRYD3, SRD5A3, SRPK2, SRRM1, SRSF11, SRSF4, SRSF6, SRSF8,
SSBP2, SSH1, STAM2, STAMBP, STK17B, STK35, STK4, STK40, STOML2, STX10, STX16, STX3, SUDS3, SUGP2, SUMO2, SUPT20H, SUPT7L, SV2C, SYDE1, SYNE3, SYNGR2, TAF1C, TAF7, TAF9, TAGAP,
TASOR2, TAX1BP1, TBC1D10B, TCF20, TERF2IP, TFDP2, TFE3, TFRC, TGFB1, TGM4, TGOLN2, THAP1, TKT, TLCD5, TLE3, TMED2, TMED9, TMEM127, TMEM132A, TMEM185B, TMEM218, TMEM259, TMEM33, TMEM94, TNFAIP8,
TNRC18, TNRC6A, TNRC6C, TOR1A, TOR1AIP2, TPGS2, TPP1, TRA2B, TRAF3, TRAF7, TRAM1, TRAPPC6B, TRAPPC9, TRIB1, TRIB3, TRIM4, TRIP11, TRNP1, TRPV1, TSC1, TSLIG3B, TSN, TSTD2, TTC1, TTC14,
TTC9C, TTLL12, TUBA1C, TUFM, TWNK, U2AF2, UBA1, UBAP1, UBE2A, UBE2K, UBE2N, UBE2V2, UBE2W, UBIAD1, UBR5, UBR7, UCK1, UCK2, UGCG, UMPS, UNC119B, URB1, URGCP, USF3, USP22,
USP31, USP42, VAMP7, VAPB, VCL, VCP, VIPR2, VPS26C, VPS35, VPS52, VSIR, WARS2, WASL, WBP1L, WDR1, WDR11, WDR74, WDR76, XPO6, XPR1, XRCC3, XTBD1, YARS2, YEATS2, YIPF3,
YRDC, YTHDF3, YWHAQ, YY1, ZBTB1, ZBTB20, ZBTB38, ZBTB4, ZC3H12C, ZC3H6, ZCCHC24, ZCCHC3, ZDHHC13, ZER1, ZFP91, ZFX, ZFYVE1, ZHX2, ZMYM5, ZNF117, ZNF124, ZNF195, ZNF217, ZNF253, ZNF257,
ZNF260, ZNF282, ZNF287, ZNF318, ZNF335, ZNF365, ZNF430, ZNF451, ZNF486, ZNF506, ZNF592, ZNF596, ZNF621, ZNF675, ZNF676, ZNF678, ZNF681, ZNF90, ZNHIT2, ZRANB2, ZSCAN25

Targets supported by Western Blot, qPCR (1):
- CARD10 (caspase recruitment domain family member 10)

Targets supported by qCLASH (2):
METTL24, MT-ND4

microRNA: hsa-miR-146b-5p
